Gene set: crot
Organism: Homo sapiens
Source: Harmonizome dataset GeneRIF Biological Term Annotations
Set type: biological term
Association: gene-biological term associations from literature-supported statements describing functions of genes
Measurement: association by literature curation
carnitine O-octanoyltransferase. This gene encodes a member of the carnitine/choline acetyltransferase family. The encoded protein converts 4,8-dimethylnonanoyl-CoA to its corresponding carnitine ester. This transesterification occurs in the peroxisome and is necessary for transport of medium- and long- chain acyl-CoA molecules out of the peroxisome to the cytosol and mitochondria. The protein thus plays a role in lipid metabolism and fatty acid beta-oxidation. Alternatively spliced transcript variants have been described.[provided by RefSeq, Jan 2009] (NCBI Entrez Gene Database, 54677)

Genes (4):
CROT, CPT1A, CPT2, CRAT
